Chromaffin cells in Adrenal
Homo sapiens, Enrichr library Descartes Cell Types and Tissue 2021

Set type: marker genes of a cell type
Resource: https://descartes.brotmanbaty.org/bbi/human-gene-expression-during-development/

Genes (105):
ADCY8, ALK, AMER2, AMER3, ANKFN1, ARHGDIG, ARSF, BASP1, BRINP2, CADM3, CAMK2A, CAVIN4, CCND1, CNTFR, CREG2, DCLK3, DIRAS1, DISP2, DUSP8, ELAVL2, ENTPD3, EYA1, EYA4, FAM120A2P, FAM131B,
FAT3, FOXN4, FRMPD3, GAL, GAP43, GREM1, HAND1, HECW1, HECW1-IT1, HMX1, HS3ST5, HTR3A, IGLON5, IL7, INSM2, INSRR, IRX6, ISL1, JPH3, KCNB2, KCNG1, KCNK10, KRTAP5-AS1, LINC00693, LINC01561,
LINC02897, LRRTM2, MAB21L1, MAP1B, MARCHF11, MLLT11, NPY, NRG1-IT3, NTRK1, NUDT10, ONECUT2, PEX5L, PHEX-AS1, PIRT, PLPP4, PLXNA4, PRKAG2-AS1, PRPH, PTCHD1, RBFOX1, REEP1, RNU6-457P, RNU7-99P, RPH3A, RPSAP43,
RYR2, SCUBE1, SERTAD4, SERTAD4-AS1, SHOX2, SILC1, SLC22A9, SLC25A5-AS1, SLC44A5, SLC6A2, SNOU13, SPHKAP, SPMIP6, ST8SIA2, STMN4, SV2C, TFAMP1, THAP12P7, TLX3, TMEFF2, TMEM132C, TMEM196, TMEM35A, TRIM36, TRIM67,
TTC9B, TTLL7-IT1, TUBB2A, TUBB2B, Y RNA
